Disease: hereditary spastic paraplegia 61
Species: Homo sapiens
Database: Rat Genome Database disease ontology annotations
Description: A hereditary spastic paraplegia that has material basis in mutation in the ARL6IP1 gene on chromosome 16p12.
Identifier: DOID:0110812
Synonyms: autosomal recessive spastic paraplegia 61; autosomal recessive spastic paraplegia type 61; spastic paraplegia-61; SPG61
Parent terms: is a autosomal recessive disease; is a hereditary spastic paraplegia
Evidence codes: IAGP association of genotype and phenotype

Genes annotated directly (1):
- ARL6IP1 (ARL6 interacting reticulophagy regulator 1): IAGP from ClinVar; IAGP from OMIM; IAGP from ClinVar PMID:16199547; 4 more
